TG(22:0/20:4(8Z,11Z,14Z,17Z)/22:5(7Z,10Z,13Z,16Z,19Z))
Homo sapiens, Harmonizome dataset HMDB Metabolites of Enzymes

Link: http://www.hmdb.ca/metabolites/HMDB46903
Set type: metabolite
Association: protein-metabolite associations by manual literature curation
Measurement: association by literature curation

Genes (34):
APOA1, APOA4, APOA5, APOB, APOC3, APOE, CD36, CEL, CES1, CETP, CPT1A, CPT1B, CPT2, DGAT1, DGAT2, LIPA, LIPC, LIPE, LIPF, LIPG, LPL, MGLL, MOGAT1, MOGAT2, MOGAT3,
MTTP, P4HB, PLB1, PNLIP, PNLIPRP1, PNLIPRP2, PNPLA3, PNPLA4, SLC27A1
